Genes with Mutations in Cancer-Associated Enabling of Replicative Immortality
Homo sapiens, Enrichr library Elsevier Pathway Collection

Set type: genes taking part in a curated pathway
Resource: http://www.transgene.ru/disease-pathways/

Genes (9):
ATRX, GLI1, REL, TP53, RB1, TERT, DAXX, H3-3A, CTNNB1
